# IKBKB (inhibitor of nuclear factor kappa B kinase subunit beta)

Organism: Homo sapiens
Source: KEA3, STRING library
Content: functional partners from STRING

Associated proteins (1933):
A1BG-AS1, AATF, ABCA1, ABCB1, ABCB4, ABCC8, ABCG2, ABI1, ABI2, ABI3, ACACA, ACP5, ACTB, ACTG1, ACVR1, ADAM9, ADAMDEC1, ADCY8, ADGRA1, ADIPOQ, ADM2, ADRA1B, ADRB2, AGRN, AGRP,
AGTR1, AICDA, AIF1, AIRE, AKIRIN2, AKT1, AKT2, AKT3, ALB, ALG1, ALG11, ALG1L1P, ALG1L2, ALG2, ALOX5, ALYREF, AMACR, AMH, ANAPC11, ANAPC5, ANGPT2, ANK3, ANKHD1, ANKRD17, ANKRD20A3P,
ANXA5, AP3M2, APAF1, APBB1, APC, APC2, APEX1, APOBEC1, APOE, APP, APPL1, AR, ARF1, ARF3, ARF4, ARF5, ARF6, ARHGAP27, ARHGEF7, ARL1, ARL10, ARL11, ARL13B, ARL14, ARL15,
ARL16, ARL17A, ARL17B, ARL3, ARL4A, ARL4C, ARL4D, ARL5A, ARL5B, ARL5C, ARL6, ARL8A, ARL8B, ARL9, ARNT, ARPC2, ARSJ, ASF1A, ASS1, ATAD2B, ATF2, ATF3, ATF4, ATG16L1, ATG16L2,
ATG5, ATM, ATP2A2, ATP7A, ATR, ATXN2, ATXN2L, AURKA, AURKAIP1, AXIN1, AXIN2, AZGP1, AZI2, B2M, B4GALNT3, B4GALNT4, BACE1, BAD, BAG3, BAZ2B, BBOX1, BBS2, BBS4, BCL10, BCL2,
BCL2A1, BCL2L1, BCL2L11, BCL3, BCL6, BCL9, BDNF, BECN1, BGLAP, BHLHE40, BIRC2, BIRC3, BIRC5, BIRC6, BIRC7, BIRC8, BLM, BLNK, BLOC1S2, BMP10, BMP15, BMP2, BMP3, BMP4, BMP5,
BMP6, BMP7, BMP8A, BMP8B, BNIP3, BPTF, BRAP, BRCA1, BRCA2, BRD4, BSN, BTG3, BTK, BTRC, BUB1B-PAK6, BZW2, C1QBP, C5, C8A, C8B, CACNA1A, CACNA1B, CACNA1C, CACNA1D, CACNA1E,
CACNA1F, CACNA1S, CACUL1, CALM1, CALM2, CALM3, CAMK2A, CAMLG, CAP1, CAPN10, CARD10, CARD11, CARD14, CARD18, CARD19, CARD6, CARD8, CARD9, CASK, CASKIN2, CASP1, CASP10, CASP3, CASP5, CASP6,
CASP7, CASP8, CASP9, CAT, CAV1, CBL, CBLB, CBLC, CBX5, CCAR2, CCK, CCL11, CCL19, CCL2, CCL20, CCL3, CCL4, CCL5, CCNA2, CCNB1, CCND1, CCNE1, CCNY, CCR2, CCR5,
CCR6, CCR7, CCRL2, CD14, CD180, CD19, CD1D, CD2, CD247, CD27, CD276, CD28, CD3D, CD4, CD40, CD40LG, CD44, CD47, CD68, CD69, CD74, CD79B, CD80, CD82, CD86,
CD8A, CDC25A, CDC25C, CDC34, CDC37, CDC37L1, CDC42, CDC6, CDH1, CDH13, CDH17, CDH2, CDK14, CDK16, CDK2, CDK3, CDK4, CDK6, CDKAL1, CDKN1A, CDKN1B, CDKN2A, CDKN2B, CDKN2C, CDKN3,
CEACAM6, CEBPA, CEBPB, CEBPG, CERS1, CFL1, CFL2, CFLAR, CFTR, CGAS, CHD4, CHEK1, CHKA, CHKB, CHRNA6, CHRNB3, CHUK, CIBAR2, CIITA, CISH, CITED2, CLDN12, CLEC2L, CLEC3B, CLEC7A,
CLIC2, CLIC4, CLIC5, CLIC6, CLIP4, CLK4, CLSPN, CLTC, CNKSR1, CNTF, CNTFR, COL2A1, COMMD1, COMMD7, COPS3, COPS4, COPS5, COPS7A, CORT, CPA1, CPEB2, CPLANE2, CPNE3, CREB1, CREB3,
CREBBP, CRK, CRKL, CRP, CRTC1, CRTC2, CRYBA1, CRYBB1, CRYM, CSF1, CSF2, CSF2RA, CSF2RB, CSF3, CSNK1A1, CSNK1D, CSNK1E, CSNK2A2, CSNK2B, CSRP2, CSRP3, CST8, CTAG1A, CTAG1B, CTAG2,
CTBP2, CTCF, CTLA4, CTNNA1, CTNNB1, CTSG, CTSK, CTTNBP2, CUEDC2, CUL1, CUL2, CUL3, CUL4A, CUL7, CWF19L1, CX3CL1, CXCL1, CXCL10, CXCL11, CXCL12, CXCL2, CXCL5, CXCL8, CXCL9, CXCR2,
CXCR3, CXCR4, CYBB, CYCS, CYLD, CYP2C9, CYP3A4, CYTIP, DAB1, DAB2, DDB1, DDX21, DDX24, DDX3X, DDX41, DDX5, DDX50, DECR1, DEFA5, DEFA6, DEFB4A, DEFB4B, DERL1, DERL2, DERL3,
DET1, DFFB, DHCR24, DHTKD1, DHX58, DIABLO, DIRAS1, DIRAS2, DIRAS3, DKC1, DKK4, DLG1, DLG2, DLG3, DLG4, DLG5, DMC1, DNAJA1, DNAJA3, DNAJB1, DNAJC27, DNMT1, DNMT3A, DNTT, DOCK6,
DOCK7, DOCK8, DOK1, DOK2, DOK3, DOK4, DOK5, DOK6, DOK7, DPM1, DPP4, DSTN, DUOX1, DUSP1, DUSP10, DUSP12, DUSP14, DUSP16, DUSP19, DUSP2, DUSP5, DUSP8, DVL1, DVL2, DVL3,
DYNC1H1, DYRK1B, E2F1, E2F2, E2F3, EDA, EDA2R, EDAR, EDARADD, EDN1, EFNA1, EFNA2, EFNA3, EFNA4, EFNA5, EFNB1, EFNB2, EFNB3, EGF, EGFLAM, EGFR, EGLN1, EGLN2, EGLN3, EGR1,
EHBP1, EIF2AK2, EIF2AK3, EIF2S1, EIF4A1, EIF4A2, EIF4E, EIF4EBP1, EIF4G2, EIF5B, ELAC2, ELANE, ELF3, ELOB, ELOC, ELOVL6, ELP1, ELP3, EMSY, ENO2, ENO3, ENPP1, ENTR1, EP300, EPAS1,
EPHX2, EPO, EPOR, EPRS1, EPS8, EPS8L2, ERAS, ERBB2, ERBB4, ERBIN, ERC1, ERH, ERLEC1, ESR1, ETNK1, ETNK2, ETV1, EXOC2, EYS, EZH2, F10, F3, FADD, FAF1, FAM174C,
FANCA, FANCC, FANCD2, FANCE, FANCF, FANCG, FANCL, FAS, FASLG, FBXO32, FBXO42, FBXW11, FBXW4, FBXW7, FBXW8, FCER1G, FCGR2A, FDPS, FERMT3, FGF1, FGF10, FGF13, FGF2, FGF4, FGF5,
FGF7, FGF8, FGFR1, FGFR2, FH, FHAD1, FHL2, FKBP10, FKBP11, FKBP14, FKBP15, FKBP1A, FKBP1B, FKBP1C, FKBP2, FKBP3, FKBP4, FKBP5, FKBP6, FKBP7, FKBP8, FKBP9, FLG, FLI1, FLNA,
FLNC, FLT1, FLT3, FLYWCH2, FMN1, FMNL1, FMR1, FN1, FNDC3A, FNTA, FOS, FOSL1, FOXJ1, FOXM1, FOXN3, FOXO1, FOXO3, FOXO4, FOXO6, FOXP3, FRAT1, FRAT2, FRMPD2, FRS2, FRS3,
FTO, FUS, FUT2, FYB1, G6PD, GABPB1, GAD2, GADD45A, GADD45B, GAK, GAPDH, GATA1, GATA3, GATA4, GATA5, GBA1, GBP1, GCG, GCKR, GDF1, GDF10, GDF11, GDF15, GDF2, GDF3,
GDF5, GDF6, GDF7, GDF9, GEM, GFAP, GFUS, GGT2P, GGTLC3, GLI1, GLMN, GLO1, GMPPB, GNAI1, GNAI2, GNAI3, GNAO1, GNAT1, GNMT, GOPC, GP1BA, GPD2, GPN2, GPSM1, GPT,
GPX1, GRAP, GRAP2, GRAPL, GRB2, GRID2, GRID2IP, GRIP1, GRIP2, GRK1, GRK2, GRK3, GRK4, GRK5, GRK6, GRK7, GSR, GSTA1, GSTA3, GSTA5, GTF2B, GTF2E2, GTF2I, GUK1, GYS1,
GYS2, H2BC21, H3-7, H4C1, H4C11, H4C12, H4C13, H4C14, H4C15, H4C16, H4C2, H4C3, H4C4, H4C5, H4C6, H4C8, H4C9, HACE1, HAMP, HCRT, HCRTR1, HDAC1, HDAC2, HDAC4, HDAC5,
HDAC6, HELZ2, HEY1, HFE, HGS, HHEX, HIF1A, HLA-DQB1, HLA-DRB1, HMGB1, HMOX1, HMOX2, HNF1A, HNF1B, HNF4A, HNRNPA2B1, HNRNPU, HOMER3, HOOK3, HPGDS, HPN, HPRT1, HRAS, HSF1, HSP90AA1,
HSP90AB1, HSP90B1, HSPA1A, HSPA1L, HSPA4, HSPA5, HSPA8, HSPA9, HSPB1, HSPB2, HSPB3, HSPBP1, HSPG2, HSPH1, HTRA2, HTT, HUNK, ICAM1, ICOS, IDE, IDH1, IFIH1, IFIT1, IFIT2, IFIT3,
IFIT5, IFNA1, IFNA13, IFNA17, IFNA2, IFNA21, IFNA4, IFNA6, IFNAR1, IFNB1, IFNG, IFNGR1, IFNGR2, IFNL1, IGBP1, IGDCC3, IGF1, IGF2, IGF2BP1, IGF2BP2, IGFBP1, IGFBP2, IGFBP3, IGHV3-11, IGHV3-15,
IGHV3-43D, IGHV4-38-2, IGLL5, IKBIP, IKBKE, IKBKG, IKZF1, IL10, IL10RA, IL10RB, IL11, IL12RB1, IL13, IL15, IL16, IL17A, IL17D, IL17F, IL17RA, IL17RE, IL17REL, IL18, IL18BP, IL18R1, IL1A,
IL1B, IL1R1, IL1RN, IL2, IL21, IL21R, IL23A, IL23R, IL2RB, IL33, IL33R, IL4, IL4R, IL5, IL6, IL6R, IL6ST, IL7, ILK, ILKAP, ING4, INHA, INHBA, INHBB, INHBC,
INHBE, INPP5B, INPP5D, INPP5E, INPP5J, INPP5K, INPPL1, INS, INS-IGF2, IP6K2, IQCB1, IQGAP1, IRAK1, IRAK2, IRAK3, IRAK4, IRF1, IRF3, IRF4, IRF5, IRF6, IRF7, IRF8, IRS1, IRS2,
IRS4, ISG15, ISLR2, ITCH, ITGAM, ITGAX, ITGB3, ITGB4, ITPKB, ITPKC, ITSN1, ITSN2, IVNS1ABP, JAK2, JAZF1, JUN, JUP, KAT2A, KAT2B, KAT5, KAT6A, KAT6B, KCNH2, KCNJ11, KCNJ15,
KCNQ1, KDM1A, KDM6A, KDM6B, KDSR, KEAP1, KIAA1614, KIF11, KIF16B, KIF26A, KIF3A, KIF3B, KIF3C, KIF5A, KIF5C, KLF16, KLF2, KLF6, KLF9, KLHDC1, KLHDC10, KLHDC2, KLHDC9, KLHL21, KLHL35,
KLHL36, KLK3, KLRB1, KNDC1, KRABD5, KRAS, KRT1, KRT4, KRT5, KSR1, KSR2, LAD1, LAMB3, LATS2, LBX1, LCN2, LCP1, LCP2, LDLR, LEAP2, LEF1, LEFTY1, LEFTY2, LEP, LEPR,
LGALS4, LIF, LIG4, LLGL1, LLGL2, LMBR1, LMTK2, LNX1, LNX2, LOC102724560, LONRF2, LONRF3, LORICRIN, LOX, LRGUK, LRIT1, LRIT3, LRRC1, LRRC7, LRRK2, LTA, LTB, LTB4R, LTB4R2, LTBR,
LUM, LY6G6D, LY96, LYL1, LYN, LYZ, MACROD1, MAD1L1, MADCAM1, MAGI3, MALT1, MAP2K1, MAP2K2, MAP2K3, MAP2K4, MAP2K5, MAP2K6, MAP2K7, MAP3K1, MAP3K11, MAP3K13, MAP3K14, MAP3K15, MAP3K21, MAP3K3,
MAP3K5, MAP3K6, MAP3K7, MAP3K8, MAP4K1, MAP4K4, MAPK1, MAPK10, MAPK11, MAPK12, MAPK13, MAPK14, MAPK15, MAPK3, MAPK4, MAPK6, MAPK7, MAPK8, MAPK8IP1, MAPK9, MAPKAP1, MAPKAPK2, MARK3, MAVS, MBTPS1,
MC4R, MCL1, MCRS1, MDM2, MED15, MEFV, MELK, MEOX2, MFSD1, MIB1, MIB2, MITF, MKKS, MMP1, MMP13, MMP2, MMP3, MMP9, MMUT, MOB3C, MON1B, MON2, MOSMO, MPDZ, MPO,
MRAS, MRC1, MRPL16, MSH2, MSH6, MSMB, MSN, MSR1, MSTN, MSX1, MT-ND2, MTA2, MTDH, MTOR, MUC1, MUC12, MUC13, MUC17, MUC20, MUC3A, MUC4, MUC5AC, MUC5B, MX1, MXI1,
MYB, MYC, MYD88, MYH10, MYH11, MYH6, MYH9, MYL2, MYLK, MYO9B, MYOD1, MYSM1, NAA20, NAGK, NAIP, NAT8, NCF4, NCK1, NCKAP1L, NCOA3, NCOR1, NCOR2, NDUFA13, NEDD4, NEDD4L,
NEDD8, NES, NEUROD1, NFATC1, NFE2L2, NFKB1, NFKB2, NFKBIA, NFKBIB, NFKBIE, NFKBIL1, NFKBIZ, NFYB, NGDN, NGF, NGFR, NHERF1, NHERF2, NHERF4, NIM1K, NKAP, NKIRAS1, NKIRAS2, NKRF, NKX2-3,
NKX3-2, NLRC5, NLRP1, NLRP2, NLRP3, NLRX1, NME8, NOD1, NOD2, NODAL, NOS2, NOS3, NOTCH1, NOTCH2, NOX1, NOX4, NPL, NPS, NPY, NR1H3, NR2C2, NR3C1, NRAS, NRG1, NSD3,
NSF, NSMCE3, NTF3, NTF4, NTRK1, NUMB, NUMBL, NUP153, NXF1, OCA2, OCLN, OCRL, OGT, OPTN, OS9, OTUD5, OTUD7B, P2RY1, P2RY6, PAG1, PAK1, PAK2, PAK3, PAK4, PAK5,
PAPLN, PARD3, PARD3B, PARD6A, PARD6B, PARD6G, PARP1, PASK, PATJ, PAX2, PAX3, PAX4, PAX7, PBX1, PCDH8, PCSK1, PCSK5, PCSK7, PCSK9, PDCD4, PDE3B, PDE4A, PDGFB, PDGFRB, PDK2,
PDK4, PDLIM1, PDLIM2, PDLIM7, PDP1, PDP2, PDPK1, PDX1, PDZD11, PDZD2, PDZD7, PDZK1, PDZK1IP1, PEBP1, PELI1, PELI2, PELI3, PEX5, PFKFB1, PFKFB3, PFKFB4, PGLYRP1, PGLYRP3, PGR, PHGDH,
PHKA1, PHLPP2, PHOX2B, PI3, PIAS1, PIAS2, PIAS4, PIDD1, PIGA, PIK3AP1, PIK3C2A, PIK3C2B, PIK3C2G, PIK3C3, PIK3CA, PIK3CB, PIK3CD, PIK3CG, PIK3R1, PIK3R2, PIK3R4, PIK3R5, PIM1, PIM2, PIM3,
PINK1, PITX2, PKLR, PKM, PKN1, PKN2, PLA2G1B, PLA2G2A, PLA2G4A, PLCB1, PLCB2, PLCB3, PLCB4, PLCD1, PLCD3, PLCD4, PLCE1, PLCG1, PLCG2, PLCH1, PLCH2, PLCL1, PLCL2, PLCZ1, PLEK,
PLK1, PLOD1, PLXNB1, PMM1, PMM2, PMP22, POLG, POLL, POLR1B, POLR2B, POLR3B, POMC, POTEF, POU3F1, PP2D1, PPARA, PPARG, PPARGC1A, PPARGC1B, PPEF1, PPEF2, PPIA, PPID, PPM1A, PPM1B,
PPM1D, PPM1E, PPM1F, PPM1G, PPM1K, PPM1L, PPM1N, PPP1CA, PPP1CB, PPP1CC, PPP1R12A, PPP1R14A, PPP1R15A, PPP1R3A, PPP2CA, PPP2CB, PPP2R1A, PPP2R1B, PPP2R2A, PPP2R3A, PPP2R3C, PPP2R5A, PPP2R5B, PPP2R5C, PPP2R5D,
PPP2R5E, PPP3CA, PPP3CB, PPP3CC, PPP3R1, PPP4C, PPP5C, PPP5D1P, PPP6C, PPTC7, PRAM1, PRDM1, PRDM10, PRDM14, PRDM4, PRDX3, PRKAA1, PRKAA2, PRKACA, PRKACB, PRKACG, PRKAR2B, PRKCA, PRKCB, PRKCD,
PRKCE, PRKCI, PRKCQ, PRKCZ, PRKDC, PRL, PRMT1, PRRT2, PSEN1, PSG1, PSMC3, PSMC6, PSMD1, PSPC1, PTEN, PTER, PTGS2, PTH, PTK2, PTK2B, PTPA, PTPN1, PTPN11, PTPN12, PTPN13,
PTPN14, PTPN18, PTPN2, PTPN20, PTPN21, PTPN22, PTPN23, PTPN3, PTPN4, PTPN5, PTPN6, PTPN7, PTPN9, PTPRA, PTPRB, PTPRC, PTPRD, PTPRE, PTPRF, PTPRG, PTPRH, PTPRJ, PTPRK, PTPRM, PTPRN,
PTPRN2, PTPRO, PTPRQ, PTPRR, PTPRS, PTPRT, PTPRU, PTPRZ1, PXN, PYCARD, PYDC1, PYGL, RAB11A, RAB11B, RAB11FIP3, RAB11FIP4, RAB12, RAB14, RAB25, RAB2A, RAB2B, RAB39A, RAB39B, RAB42, RAB4A,
RAB4B, RABEPK, RABGEF1, RABGGTB, RABL2A, RABL2B, RAC1, RAC2, RAC3, RACK1, RAD51, RAD51B, RAD51C, RAD51D, RAD54B, RAF1, RAG1, RALA, RALB, RAN, RANBP2, RAP1A, RAP1B, RAP2A, RAP2B,
RAP2C, RARA, RASD1, RASD2, RASGRP1, RASGRP3, RASGRP4, RASL10A, RASL10B, RASL11A, RASL11B, RASL12, RASSF4, RB1CC1, RBBP4, RBBP7, RBCK1, RBM15, RBPJ, RBX1, RCOR1, REG1A, REG1B, REL, RELA,
RELB, REM1, REM2, REN, REPIN1, RERG, RERGL, RESP18, RETN, RFC2, RFC5, RGS1, RGS10, RGS11, RGS12, RGS13, RGS14, RGS16, RGS17, RGS18, RGS19, RGS2, RGS20, RGS21, RGS3,
RGS4, RGS5, RGS6, RGS7, RGS8, RGS9, RHBDL3, RHEB, RHEBL1, RHOA, RHOB, RHOBTB1, RHOBTB2, RHOBTB3, RHOC, RHOD, RHOF, RHOG, RHOH, RHOJ, RHOQ, RHOT1, RHOT2, RHOU, RHOV,
RICTOR, RIGI, RIPK1, RIPK2, RIPK3, RIPK4, RIT1, RIT2, RNASE3, RNASEL, RND1, RND2, RND3, RNF11, RNF135, RNF138, RNF168, RNF170, RNF216, RNF31, RNF8, ROBO3, ROCK1, RORC, RPL10,
RPL10L, RPS27A, RPS3, RPS6, RPS6KA1, RPS6KA3, RPS6KB1, RPS6KB2, RPTOR, RRAD, RRAS, RRAS2, RSRC2, S100A1, S100A4, S100B, SAA1, SAMD5, SAMSN1, SAP18, SAP30, SARDH, SASH1, SASH3, SBNO2,
SCD, SCGB1A1, SCNN1A, SCRIB, SCYL1, SDHB, SDHC, SEC22B, SEC23A, SEC23B, SELE, SELP, SELPLG, SERPINA1, SERPINA12, SERPINB5, SERPINE1, SFN, SFPQ, SGK1, SGK3, SH2B1, SH2D1A, SH2D1B, SH3PXD2A,
SH3PXD2B, SHANK1, SHANK2, SHARPIN, SHBG, SHC1, SHC2, SHC3, SHC4, SHH, SIAH1, SIAH2, SIGIRR, SIL1, SIRT1, SIRT2, SKP1, SKP2, SLC11A1, SLC11A2, SLC24A5, SLC27A6, SLC2A1, SLC2A2, SLC2A3,
SLC2A4, SLC30A8, SLC33A1, SLC45A2, SLC45A3, SLC71A2, SLC9A4, SLIT1, SLIT2, SLIT3, SMAD2, SMAD3, SMAD4, SMAD7, SMARCA1, SMARCA5, SMARCC1, SMARCC2, SMG1, SMN1, SMN2, SMUG1, SNAI1, SNAP23, SNAP25,
SNAP29, SNAP47, SNCA, SNX1, SOCS1, SOCS2, SOCS3, SOCS4, SOD1, SOD2, SOD3, SORD, SOS1, SOS2, SOX9, SPEN, SPG7, SPHK1, SPHK2, SPI1, SPN, SPON1, SPP1, SPRY2, SQSTM1,
SRC, SRD5A2, SREBF1, SSTR1, SSTR2, SSTR3, SSTR5, STAP2, STAT1, STAT2, STAT3, STAT4, STAT5A, STAT5B, STAT6, STK11, STK26, STK40, STRADB, STUB1, STX4, STXBP5, SUFU, SUGT1, SULT2B1,
SUMO1, SUMO2, SUV39H1, SUZ12, SYK, SYNJ1, SYNJ2, SYNJ2BP, TAB1, TAB2, TAB3, TADA2A, TAF7, TAF7L, TAMALIN, TANC1, TANC2, TANK, TAOK1, TAOK2, TATDN3, TAX1BP1, TBC1D4, TBC1D7, TBK1,
TBKBP1, TBX21, TCF7L2, TCHP, TDG, TEN1-CDK3, TERT, TFAP2B, TFRC, TGFB1, TGFB2, TGFB3, TGFBR2, TGM2, THAP1, THBS1, THBS2, THEM4, THRB, TICAM1, TICAM2, TIFA, TIGAR, TIMELESS, TIMM50,
TIMP1, TIRAP, TJP1, TLN2, TLR1, TLR10, TLR2, TLR3, TLR4, TLR5, TLR6, TLR7, TLR8, TLR9, TLX1, TMEM106B, TMPRSS2, TNF, TNFAIP3, TNFRSF10A, TNFRSF10B, TNFRSF12A, TNFRSF13B, TNFRSF13C, TNFRSF17,
TNFRSF19, TNFRSF1A, TNFRSF1B, TNFRSF25, TNFRSF4, TNFSF10, TNFSF11, TNFSF12, TNFSF13B, TNFSF14, TNFSF15, TNIK, TNIP1, TNIP2, TNIP3, TNKS, TNKS2, TNS1, TNS4, TOLLIP, TOMM70, TONSL, TOP1, TOP3A, TP53,
TP53BP1, TP53RK, TP63, TP73, TPX2, TRADD, TRAF1, TRAF2, TRAF3, TRAF3IP2, TRAF4, TRAF5, TRAF6, TRAF7, TRAP1, TRAPPC9, TRIB1, TRIB2, TRIB3, TRIM14, TRIM21, TRIM23, TRIM25, TRIM27, TRIM40,
TRIM54, TRIM55, TRIM63, TRIM72, TRPA1, TRPC4AP, TRPM8, TSC1, TSC2, TSLP, TSPAN8, TSSK1B, TSSK2, TSSK3, TSSK4, TSSK6, TTN, TUBA1A, TUBA3C, TUBB, TUBB2B, TUBB4A, TUBGCP2, TWIST1, TXN,
TXNIP, TYR, UAP1, UAP1L1, UBA52, UBB, UBC, UBD, UBE2A, UBE2B, UBE2C, UBE2D1, UBE2D2, UBE2D3, UBE2D4, UBE2E1, UBE2E2, UBE2E3, UBE2G1, UBE2H, UBE2I, UBE2J1, UBE2K, UBE2L3, UBE2L6,
UBE2N, UBE2O, UBE2R2, UBE2S, UBE2T, UBE2U, UBE2V1, UBE2V2, UBE2W, UBE2Z, UBR1, UBR2, UBR4, UBTF, UCP1, UCP2, UGP2, USF1, USH1C, USP18, USP2, USP21, USP32, USP4, VAMP1,
VAMP2, VAMP3, VAMP7, VAMP8, VAPA, VAPB, VAV1, VAV2, VAV3, VCAM1, VDAC1, VEGFA, VHL, VPREB1, VPS35, VRK2, WARS1, WAS, WASL, WDFY2, WDR64, WDTC1, WFS1, WHRN, WNT1,
WNT7B, WRN, WWOX, WWP1, XBP1, XIAP, XPNPEP1, XPO1, XRCC3, YAP1, YTHDC2, YWHAB, YWHAE, YWHAG, YWHAH, YWHAQ, YWHAZ, ZAP70, ZBP1, ZBTB16, ZC3H12A, ZDHHC18, ZEB1, ZFHX3, ZFYVE1,
ZFYVE19, ZMYM2, ZMYM3, ZNF281, ZNF507, ZNF511, ZNF622, ZSCAN16
